Organism: Homo sapiens
Source: Harmonizome dataset SynGO Synaptic Gene Annotations
Set type: biological term
Association: gene-biological terms associations from curated gene annotations
Measurement: association by literature curation

Genes (13):
- INSYN2A (inhibitory synaptic factor 2A)
- INSYN1 (inhibitory synaptic factor 1)
- DLGAP4 (DLG associated protein 4)
- RNF34 (ring finger protein 34)
- LHFPL4 (LHFPL tetraspan subfamily member 4)
- DMD (dystrophin)
- PICK1 (protein interacting with PRKCA 1)
- YWHAZ (tyrosine 3-monooxygenase/tryptophan 5-monooxygenase activation protein zeta)
- DLGAP3 (DLG associated protein 3)
- PPFIA2 (PPFI scaffold protein A2)
- ARHGEF9 (Cdc42 guanine nucleotide exchange factor 9)
- ERBIN (erbb2 interacting protein)
- GLRB (glycine receptor beta)

Gene set: postsynaptic specialization
